PMC8882369-DataSheet1.docx-4-Up Regulated
Homo sapiens, Enrichr library Rummagene signatures

Study: PMC8882369
Set type: gene sets mined from supplementary tables of open-access papers
Resource: https://rummagene.com/

Labelled up (46):
ATPAF1, PATZ1, BCL2L11, UBE2NL, PAFAH1B2, PRKCA, AMBRA1, DPP8, ZNF516, UEVLD, ECD, MKRN4P, UBE2N, NUDT21, KAT2A, ALDH6A1, GABPB1, CAMKK1, MKRN1, PAICS, AGPAT3, HSPA4, EEF2, ING1, RRAGD,
DCTN5, GRB2, LGALS8, RBM33, TRMT5, PDPK1, PER2, CNBP, SPATA2, TRMT2A, PDPK2P, TLE3, TRPS1, LDHA, KIAA1958, SOCS6, FXR1, CRK, PPARGC1B, TIAM1, CSGALNACT1
